1-phosphatidylinositol binding
Gallus gallus, Gene Ontology annotations

Binding to a phosphatidylinositol, a glycophospholipid with its sn-glycerol 3-phosphate residue is esterified to the 1-hydroxyl group of 1D-myo-inositol.

Identifier: GO:0005545
Parent terms: is a phospholipid binding
Aspect: molecular function
Evidence codes: IBA biological aspect of ancestor; IEA electronic annotation

Genes annotated directly (5):
- EEA1 (early endosome antigen 1): enables, IBA; IEA
- PICALM (phosphatidylinositol binding clathrin assembly protein): enables, IEA; IBA
- PICALML (phosphatidylinositol binding clathrin assembly protein like): enables, IEA; IBA
- SNAP91 (synaptosome associated protein 91): enables, IEA; IBA
- ZFYVE1 (zinc finger FYVE-type containing 1): enables, IBA; IEA

Genes annotated directly: enables, IEA (5):
- EPB41 (erythrocyte membrane protein band 4.1)
- WDFY1 (WD repeat and FYVE domain containing 1)
- WDFY3 (WD repeat and FYVE domain containing 3)
- ZFYVE16 (zinc finger FYVE-type containing 16)
- ZFYVE9 (zinc finger FYVE-type containing 9)
